eukaryotic translation initiation factor 3 complex, eIF3m
Candida albicans SC5314, Gene Ontology annotations

An eukaryotic translation initiation factor 3 complex that contains the PCI-domain protein eIF3m.

Identifier: GO:0071541
Synonyms: eIF3m-containing eukaryotic translation initiation factor 3 complex
Parent terms: is a eukaryotic translation initiation factor 3 complex
Aspect: cellular component
Evidence codes: IBA biological aspect of ancestor; IEA electronic annotation

Genes annotated directly (6):
- CAALFM_C502660CA (uncharacterized protein): part of, IEA; IBA
- NIP1 (translation initiation factor eIF3 subunit c): part of, IEA
- PRT1 (translation initiation factor eIF3 subunit b): part of, IEA
- RPG1A (translation initiation factor eIF3 subunit a): part of, IEA; IBA
- TIF34 (translation initiation factor eIF3 subunit i): part of, IEA; IBA
- TIF35 (translation initiation factor eIF3 subunit g): part of, IEA
